# platelet-derived

Organism: Homo sapiens
Source: Harmonizome dataset Phosphosite Textmining Biological Term Annotations
Set type: biological term
Association: protein-biological term associations by occurrence of biological term in abstracts of publications describing phosphosite on protein
Measurement: association by text-mining

Genes (148):
EIF4E, CORO1B, KIT, EPHA4, FYN, IGF1R, PIK3CG, MEGF10, RHO, PLCB3, MAPK3, GSK3A, CTNND1, PDGFRB, MKNK2, KDR, CAMK2D, MSN, PTPN1, SP1, CTNNB1, PAK1, CSF1R, EZR, STXBP3,
ERBB2, PTPRA, BCAR1, PLCG1, BAD, ABL2, INSR, VASP, F3, RDX, ATF1, IRS1, BRAF, SSH1, VAV3, PIKFYVE, PIK3CB, MAPK1, SREBF1, HSPB1, CREB1, ABL1, LIMA1, PXN, FLI1,
STAT1, TP53, NR4A1, PPARG, PDPK1, PRKCZ, NTRK1, FOXO4, MAPK8, DDX5, CTNND2, HIP1, ARHGAP31, NOS3, ARHGAP22, CALD1, PIK3R1, PTPN11, MYL12B, ESR1, PRKCD, CDKN1B, MUC1, PITPNA, GRK2,
CTTN, PLN, IFNGR1, F5, AKT1, CELF2, LPP, EPHA3, CDK2, WASF2, PRKD1, FGFR1, SMAD1, RB1, SH2B1, SH3PXD2A, RPS6KB1, ARHGDIA, CRYAB, ROCK2, DUSP6, PRKCA, DAPP1, SH2B2, PDGFRA,
RABEP1, PRKCE, FER, NHERF1, SHC1, TJP1, MAP2K2, GSK3B, ARHGAP42, EGFR, SMAD2, PTK2, MAPK7, RND3, WASF3, SLC9A1, SRC, GNG12, PSTPIP1, PVR, MTSS1, MAP2K1, RAPH1, MAPK14, VIM,
MKNK1, STAT3, MMP14, RPS6KB2, RAF1, ARHGAP35, TFRC, LRP1, CAV1, ARHGAP12, ACP1, KSR1, DOK1, PEA15, INPPL1, CDK5, PREX1, PAK2, ITGB1, GRB2, MET, GIT1, EPHA5
